Cell type: Muscle cells, Blood
Species: Homo sapiens
Database: singleCellBase
Subtypes: Smooth muscle cells
Papers: Flow-Induced Transcriptomic Remodeling of Endothelial cellss Derived From Human Induced Pluripotent Stem Cells
Tissue: Blood

Markers, PMID 33178051 (1):
- ACTA2 (actin alpha 2, smooth muscle)
